# plasma membrane organization

Organism: Drosophila melanogaster
Source: Gene Ontology annotations
Aspect: biological process
Evidence codes: IBA biological aspect of ancestor; IDA direct assay; IEA electronic annotation; IGI genetic interaction; IMP mutant phenotype; TAS traceable author statement

A process that is carried out at the cellular level which results in the assembly, arrangement of constituent parts, or disassembly of the plasma membrane.

Genes annotated directly (14):
- Sec6 (Secretory 6): involved in, IMP PMID:15897260
- wol (wollknaeuel): involved in, IMP PMID:21199819
- oys (oysgedart): involved in, IGI with nes PMID:19864461
- alpha-Spec (alpha Spectrin): involved in, TAS PMID:11076973
- mfr (misfire): involved in, IBA
- Cip4 (Cdc42-interacting protein 4): involved in, IMP PMID:25413347
- kst (karst): involved in, TAS PMID:11076973
- Pi4KIIIalpha (Phosphatidylinositol 4-kinase III alpha): involved in, IMP PMID:24413170
- mim (missing-in-metastasis): involved in, IEA
- IRSp53 (Insulin receptor substrate 53 kDa): involved in, IEA
- scra (scraps): involved in, IMP PMID:15930114
- Nost (Nostrin): involved in, IGI with Cip4 PMID:25413347
- Sec8 (Secretory 8): involved in, IDA PMID:20237161
- nes (nessy): involved in, IGI with oys PMID:19864461

Further genes annotated to more specific terms (30):
subdued dor Vps39 CG10353 scramb2 scramb1 CG9084 CG6938 CG32087 Atg1 Arp3 Vps11 snky Syx17 Atg3 Arv1 Vamp7 CG18635 Rab7 EndoA EndoB dia Rab2 Tango5 Snap29
Atg18a Synd CG32579 Atg9 SH3PX1

Identifier: GO:0007009
Synonyms: plasma membrane organisation
Parent terms: is a membrane organization; part of endomembrane system organization
Child terms with annotated genes: plasma membrane phospholipid scrambling (11); T-tubule organization (11); sperm plasma membrane disassembly (2); regulation of plasma membrane sterol distribution (1); plasma membrane tubulation (8)
